LAMTOR3 (Homo sapiens): relations recorded in curated interaction databases

LAMTOR3 interacts with ADAMTS10 (IntAct/BioGRID) [PMID 21900206]; AP2S1 (BioGRID) [PMID 35831314]; APOL6 (IntAct/BioGRID) [PMID 32296183]; ATP6V0D1 (IntAct) [PMID 25561175]; ATP6V1A (BioGRID) [PMID 35831314]; ATP6V1B2 (BioGRID) [PMID 35831314]; ATP6V1E1 (BioGRID) [PMID 22939629]; BHMT (BioGRID) [PMID 21988832]; BORCS5 (BioGRID) [PMID 33961781]; BORCS6 (IntAct/BioGRID) [PMID 26186194, 28514442, 33961781]; BORCS7 (BioGRID) [PMID 33961781]; CD46 (BioGRID) [PMID 35831314]; CDC27 (BioGRID) [PMID 33961781]; CDC42 (BioGRID) [PMID 31871319]; CEBPZ (IntAct/BioGRID) [PMID 21900206]; COX15 (BioGRID) [PMID 22939629]; CPNE6 (IntAct/BioGRID) [PMID 21900206]; DDX28 (BioGRID) [PMID 22939629]; ELAVL1 (BioGRID) [PMID 19322201]; F2 (BIND) [PMID 9733491]; FLCN (IntAct) [PMID 25561175]; FNIP2 (IntAct) [PMID 25561175]; IBTK (BioGRID) [PMID 21988832]; IFITM1 (BioGRID) [PMID 34709727]; IFITM3 (BioGRID) [PMID 34709727].
LAMTOR3 interacts with ILF2 (BioGRID) [PMID 22939629]; IRS1 (BioGRID) [PMID 35831314]; LAMP1 (BioGRID) [PMID 35271311]; LAMTOR1 (IntAct/BioGRID) [PMID 22939629, 22980980, 25561175, 29123114, 33961781]; LAMTOR2 (BIND/IntAct/BioGRID/HPRD) [PMID 11266467, 15016825, 18479705, 20381137, 20655927, 21516116 and 10 more]; LAMTOR4 (IntAct/BioGRID) [PMID 22980980, 25561175, 29123114, 33961781]; LAMTOR5 (IntAct/BioGRID) [PMID 22980980, 25561175, 29123114, 33961781]; LGALS9 (BioGRID) [PMID 31995728]; LPCAT1 (BioGRID) [PMID 22939629]; LYN (BioGRID) [PMID 36736316]; MAP2K1 (BioGRID/HPRD) [PMID 9733512, 11266467, 35831314]; MAP2K2 (HPRD) [PMID 9733512]; MAPK1 (BioGRID/HPRD) [PMID 11266467, 35831314]; MAPK3 (BioGRID/HPRD) [PMID 9733512]; MBD2 (BioGRID) [PMID 21988832]; MICOS13 (BioGRID) [PMID 22939629]; MOV10 (BioGRID) [PMID 22658674]; MPV17 (BioGRID) [PMID 22939629]; MRM3 (BioGRID) [PMID 22939629]; MRPL22 (BioGRID) [PMID 22939629]; MRPL39 (BioGRID) [PMID 22939629]; MRPL43 (BioGRID) [PMID 22939629]; MRPL47 (BioGRID) [PMID 22939629]; MRPL51 (BioGRID) [PMID 22939629]; MRPS35 (BioGRID) [PMID 22939629].
LAMTOR3 interacts with MRPS9 (BioGRID) [PMID 22939629]; MSLN (BioGRID) [PMID 22939629]; MTCH1 (BioGRID) [PMID 22939629]; NBR1 (IntAct) [PMID 19427866]; NDUFA2 (BioGRID) [PMID 22939629]; NDUFB11 (BioGRID) [PMID 22939629]; NDUFB4 (BioGRID) [PMID 22939629]; NDUFB5 (BioGRID) [PMID 22939629]; NDUFB7 (BioGRID) [PMID 22939629]; NDUFB9 (BioGRID) [PMID 22939629]; NIF3L1 (IntAct/BioGRID) [PMID 25416956]; NNT (BioGRID) [PMID 22939629]; NPC1 (BioGRID) [PMID 33144569]; NUDT12 (BioGRID) [PMID 35831314]; NUP58 (BioGRID) [PMID 22939629]; PDE4DIP (IntAct/BioGRID) [PMID 21900206]; PEF1 (BioGRID) [PMID 22939629]; PICALM (BioGRID) [PMID 22939629]; PIP4P1 (BioGRID) [PMID 35271311]; POGLUT1 (BioGRID) [PMID 35831314]; POTEE (BioGRID) [PMID 33961781]; PRKAA1 (BioGRID) [PMID 35831314]; PRKD1 (IntAct/BioGRID) [PMID 31980649]; PRR3 (BioGRID) [PMID 22939629]; PTP4A2 (BioGRID) [PMID 36300783].
LAMTOR3 interacts with PTPN1 (BioGRID) [PMID 22939629]; PTRH2 (BioGRID) [PMID 22939629]; PUF60 (BioGRID) [PMID 22939629]; QARS1 (IntAct/BioGRID) [PMID 21900206]; RAB14 (BioGRID) [PMID 22939629]; RAB21 (BioGRID) [PMID 22939629]; RAB2A (BioGRID) [PMID 22939629]; RAB31 (BioGRID) [PMID 22939629]; RAB5C (BioGRID) [PMID 22939629]; RAB7A (BioGRID) [PMID 34432599, 35271311]; RAB9A (IntAct/BioGRID) [PMID 29568061]; RAC3 (BioGRID) [PMID 31871319]; RALA (BioGRID) [PMID 22939629]; RALB (BioGRID) [PMID 22939629]; RHOA (BioGRID) [PMID 31871319]; RHOB (BioGRID) [PMID 22939629]; RHOD (BioGRID) [PMID 31871319]; RHOG (BioGRID) [PMID 31871319]; RHOQ (BioGRID) [PMID 31871319]; RPS18 (BioGRID) [PMID 22939629]; RPS7 (BioGRID) [PMID 22939629]; RPTOR (IntAct/BioGRID) [PMID 25561175, 33961781]; RRAGA (IntAct/BioGRID) [PMID 25561175, 33961781]; RRAGB (IntAct/BioGRID) [PMID 20381137, 22980980, 25561175, 33961781]; RRAGC (IntAct/BioGRID) [PMID 20381137, 22980980, 25561175, 33961781].
LAMTOR3 interacts with RRAGD (IntAct/BioGRID) [PMID 20381137, 25561175, 33961781]; SLC38A7 (BioGRID) [PMID 35561222]; SLC38A9 (IntAct/BioGRID) [PMID 25561175, 33961781]; SNAPIN (BioGRID) [PMID 33961781]; SPCS2 (BioGRID) [PMID 22939629]; SRC (BioGRID) [PMID 36736316]; SSBP1 (BioGRID) [PMID 22939629]; STX7 (BioGRID) [PMID 35271311]; SUFU (HPRD) [PMID 14611647]; TEC (BioGRID) [PMID 36736316]; TFCP2 (BioGRID) [PMID 31501420]; TFE3 (IntAct/BioGRID) [PMID 32296183]; TGM7 (IntAct/BioGRID) [PMID 32296183]; TGOLN2 (IntAct/BioGRID) [PMID 29568061]; TMCO1 (BioGRID) [PMID 22939629]; TMEM192 (BioGRID) [PMID 33545068]; TOMM22 (BioGRID) [PMID 22939629]; TOMM40 (BioGRID) [PMID 22939629]; TOMM70 (BioGRID) [PMID 22939629]; TRIM67 (BioGRID) [PMID 36215168]; TSR1 (BioGRID) [PMID 22939629]; TUBA3C (BioGRID) [PMID 33961781]; UBR1 (IntAct/BioGRID) [PMID 21900206]; UQCRFS1P1 (BioGRID) [PMID 22939629]; UQCRQ (BioGRID) [PMID 22939629].
LAMTOR3 interacts with VAMP2 (BioGRID) [PMID 22939629]; VDAC3 (BioGRID) [PMID 22939629]; VRK1 (BioGRID) [PMID 35271311]; WDR83 (BioGRID) [PMID 15118098]; YAP1 (BioGRID) [PMID 31501420]; YES1 (BioGRID) [PMID 36736316]; ZBTB43 (BioGRID) [PMID 22939629]; ZSCAN4 (IntAct/BioGRID) [PMID 32296183].
LAMTOR3 is in a complex with ATP6V0C (CORUM) [PMID 25002183]; ATP6V0D1 (CORUM) [PMID 25002183]; ATP6V1A (CORUM) [PMID 25002183]; ATP6V1B2 (CORUM) [PMID 25002183]; AXIN1 (CORUM) [PMID 25002183]; LAMTOR1 (IntAct/CORUM) [PMID 14681455, 25002183, 25567906, 29107538, 29138253, 29285400]; LAMTOR2 (IntAct/CORUM) [PMID 11266467, 14681455, 25002183, 25567906, 29107538, 29138253 and 1 more]; LAMTOR4 (IntAct/CORUM) [PMID 14681455, 25002183, 25567906, 29107538, 29138253, 29285400]; LAMTOR5 (IntAct/CORUM) [PMID 14681455, 25002183, 25567906, 29107538, 29138253, 29285400]; MAP2K1 (CORUM) [PMID 11266467]; MAPK1 (CORUM) [PMID 11266467]; PRKAA1 (CORUM) [PMID 25002183]; PRKAB1 (CORUM) [PMID 25002183]; PRKAG1 (CORUM) [PMID 25002183]; STK11 (CORUM) [PMID 25002183].